Organism: Homo sapiens
Source: Harmonizome dataset GO Biological Process Annotations 2023
Set type: biological process
Association: gene-biological process associations from curated gene annotations
Measurement: association by literature curation

Genes (8):
HACL1, HACL2, HAO1, HAO2, PEX13, PHYH, SLC25A17, SLC27A2

Gene set: fatty acid alpha-oxidation
A metabolic pathway by which 3-methyl branched fatty acids are degraded. These compounds are not degraded by the normal peroxisomal beta-oxidation pathway, because the 3-methyl blocks the dehydrogenation of the hydroxyl group by hydroxyacyl-CoA dehydrogenase. The 3-methyl branched fatty acid is converted in several steps to pristenic acid, which can then feed into the beta-oxidative pathway. (Gene Ontology, GO_0001561)
Link: http://amigo.geneontology.org/amigo/term/GO_0001561
